thioredoxin-dependent peroxiredoxin activity
Dictyostelium discoideum, Gene Ontology annotations

Catalysis of the reaction: [thioredoxin]-dithiol + a hydroperoxide = [thioredoxin]-disulfide + an alcohol + H2O.

Identifier: GO:0140824
Parent terms: is a peroxiredoxin activity
Child terms with annotated genes: thioredoxin peroxidase activity (14)
Aspect: molecular function
Evidence codes: IEA electronic annotation; ISS sequence or structural similarity

Genes annotated directly (2):
- DDB_G0282517 (AhpC/TSA family protein): enables, IEA; ISS
- prdx4 (thioredoxin peroxidase): enables, IEA; ISS

Genes annotated directly: enables, IEA (11):
- DDB_G0268192 (AhpC/TSA family protein)
- DDB_G0269256 (AhpC/TSA family protein)
- DDB_G0269260 (AhpC/TSA family protein)
- DDB_G0269270 (AhpC/TSA family protein)
- DDB_G0269392 (AhpC/TSA family protein)
- DDB_G0272280 (AhpC/TSA family protein)
- DDB_G0275755 (AhpC/TSA family protein)
- DDB_G0279949 (AhpC/TSA family protein)
- DDB_G0279951 (AhpC/TSA family protein)
- DDB_G0279973 (AhpC/TSA family protein)
- DDB_G0285273 (AhpC/TSA family protein)

Further genes annotated to more specific terms (2):
prdx5 DDB_G0291366
